Transcription factor: NCOA1 (nuclear receptor coactivator 1)
Species: Homo sapiens
Database: ChEA3, GTEx co-expression library
Content: the 300 genes whose expression follows the factor's most closely across GTEx samples

Co-expressed genes (300):
KIF1B, SDF4, KDELR2, SNN, ATP1A2, SERF2, PPIB, TMED9, CLPTM1L, SNX27, ADCY2, RYR3, LRRN1, FAM120C, SURF4, TMEM170B, TERF2, TRIM23, SLC39A7, OPHN1, GANAB, TMOD2, MYDGF, DDOST, RNF157,
NDRG2, CORO1B, OSTC, FAM161B, RFX3, KDELR1, B3GALT1, AMOT, PDIA6, PDIA3, POLR2H, PTBP1, DSTYK, PDIA5, CAMSAP1, ZNF25, BRD10, LTBR, RBFOX1, NLGN3, THRA, RASGEF1A, LMAN2, SLC50A1, TSPAN7,
TFG, FUCA2, TMEM87B, MAPRE3, TMEM132B, NIM1K, TM9SF1, TNKS, NUCB1, CNOT4, CIPC, SEC24D, KAT2B, ICA1L, CADM2, RPN2, TARS3, MYL12B, RER1, CALR, STT3A, FAM168A, SLC30A5, LINC01963, SAMD8,
DPP8, CEP97, LSM8, SLC35B3, DNAAF9, BBS2, PPP3CB, MOGS, MANF, PPP2R2B, GLB1, NGRN, MAPK1, SPAG9, PPIC, LGI1, AMIGO1, GABRA2, PPP1R9A, SHISA7, AKR1A1, SEC61A1, SORCS3, ASTN1, SCAPER,
ACTR3B, LSAMP, TNK2, ZDHHC17, FRRS1L, P4HB, NKAIN3, RAB13, KIAA0319, KIAA0408, TNFRSF10B, CD99L2, CLCN4, ADGRB3, FAM217B, JAKMIP2, AK2, COPB1, FBXL17, AKTIP, NCAM2, SLITRK2, VKORC1, WDR7, FAM171B,
WIPF3, SPIRE1, POLD4, PPP3R1, DDN, PPP1R3F, IQSEC2, TNRC6C, MAPT, SLC35F1, ALDH18A1, SYNJ1, ABI2, ERP44, PRRC1, LRRC4C, NRXN1, RARS1, LINC00641, RB1CC1, DNAJB11, HEXB, CRBN, NEURL1, RRBP1,
EIF4E3, NKIRAS1, CRB1, MEGF10, NUDCD3, SUMF1, POFUT1, BTRC, GABBR1, RPN1, SIK3, NDP, DPAGT1, SPAST, ADGRL3, ARNT2, PCYT1B, AMZ2P1, B4GALNT4, RAB40B, USP46, DNAJC1, SCN3A, SLC39A1, RPRD1A,
ASH1L, MIR9-2HG, SLC52A2, NOS1, IL17D, NUDT3, ZFYVE9, CEP68, LRRC7, TMEM115, MAGI2, TAFA5, SLC1A3, JPH4, ZNF534, ABHD14B, ANK2, CDH20, NAGLU, MESD, EHD4, TMED2, GRIA2, WBP2, CPE,
SYT11, ZER1, ZFR, TECPR2, EPS15, PNPLA8, ACSL6, SORCS2, ASPNAT, GPRC5B, ADCYAP1R1, TMCC1, PHETA2, SEC61G, NYAP1, GMPPA, LRRTM2, PDIA4, ATP6V0A1, UBE2Z, C11orf24, GDAP1, FOXG1, SESN3, PPP3CA,
ERP29, CD164, HDAC1, BLCAP, ZNF853, GSTK1, RIMS4, EXT1, CASTOR3P, WDR47, KCNIP1, CTNNA2, QKI, IGSF11, FMN2, TRIM5, POU6F1, PINK1, COPG1, TEF, GNAL, TOM1L1, MAGT1, NME2, SLU7,
SHMT2, CTSZ, PALM, ZIM2-AS1, LRP5, CSMD1, SLC1A2, SENP2, EFR3B, GPM6B, SOX2, STOX1, VANGL1, LRRC3B, HINT3, PTPRA, MED12L, PCMT1, PRNP, TMEM243, EVA1B, GNAO1, ALG12, C5orf15, PTPRZ1,
CTNND2, PLPPR4, NPAS3, ZNF423, DCTN4, MARVELD2, ALG3, CACNA1E, B4GALT1, AASDHPPT, UGDH, ANKS1B, PRKCA, DLEU7, HMGCLL1, LANCL2, PIGX, CSMD3, ACBD7, GABRG1, MYT1L, KCNQ5, RPS6KA5, SLC2A10, PDZD2
